Cell type: Bipotential generated pre-granulosa(BPG) cell, Fetal ovary
Species: Mus musculus
Database: CellMarker 2.0
Papers: Two distinct pathways of pregranulosa cell differentiation support follicle formation in the mouse ovary. Proceedings of the National Academy of Sciences of the United States of America 2020 (PMID 32759216)
Tissue: Fetal ovary
Condition: normal

Marker genes (8):
- Akr1cl (aldo-keto reductase family 1, member C-like): experiment (PMID 32759216)
- Aard (alanine and arginine rich domain containing protein): experiment (PMID 32759216)
- Col18a1 (collagen, type XVIII, alpha 1): experiment (PMID 32759216)
- Hmgcs2 (3-hydroxy-3-methylglutaryl-Coenzyme A synthase 2): experiment (PMID 32759216)
- Foxl2 (forkhead box L2): experiment (PMID 32759216)
- Cfh (complement component factor h): experiment (PMID 32759216)
- Mgp (matrix Gla protein): experiment (PMID 32759216)
- Akr1c14 (aldo-keto reductase family 1, member C14): experiment (PMID 32759216)
